diabetes, type 2 ; diabetes, type 1
Homo sapiens, Harmonizome dataset GAD Gene-Disease Associations

disease cluster belonging to disease group unknown (Genetic Association Database)

Set type: disease
Association: gene-disease associations curated from genetic association studies
Measurement: genetic association by data aggregation from genome-wide association and other genetic association studies

Genes (13):
- WFS1 (wolframin ER transmembrane glycoprotein)
- IDE (insulin degrading enzyme)
- FTO (FTO alpha-ketoglutarate dependent dioxygenase)
- IGF2BP2 (insulin like growth factor 2 mRNA binding protein 2)
- KCNJ11 (potassium inwardly rectifying channel subfamily J member 11)
- RPGRIP1L (RPGRIP1 like)
- CDKN2B (cyclin dependent kinase inhibitor 2B)
- HNF1B (HNF1 homeobox B)
- PPARG (peroxisome proliferator activated receptor gamma)
- HHEX (hematopoietically expressed homeobox)
- SLC30A8 (solute carrier family 30 member 8)
- CDKAL1 (CDKAL1 threonylcarbamoyladenosine tRNA methylthiotransferase)
- CDKN2A (cyclin dependent kinase inhibitor 2A)
